# MYOG (myogenin)

Organism: Homo sapiens
Source: ChEA3 tissue library, fibroblast
Content: genes co-expressed with the factor in samples of this tissue

Co-expressed genes (300):
RP11-43P5.1, GPR85, DCUN1D3, RP11-113I24.1, FGF8, BCDIN3D, RP11-93O17.2, FGF18, GRM3, PAK3, PPM1N, EFR3B, LRRC37A, SULT1A1, KIAA1210, HMGN1P14, CNKSR2, PTGIR, WNT3, RP11-473P24.2, RP5-994D16.11, TIMM50, RPGRIP1, ELAVL3, C16orf54,
AC073055.2, ERCC4, MIA2, PCDH17, RNASEH2B, PGBD4, RUNX3, SYT14, MTHFD2P1, CHST5, TNFRSF13C, ZNF652, SCUBE1, FBXL17, PDGFA, ZNF578, FMR1, UBTFL9, TIAL1, NEUROD1, ADH6, PAX5, TRIM41, MARVELD3, ZNF333,
HAUS5, SDC3, CYCSP35, LLNLF-187D8.1, TRIM72, ZNF268, DPP6, STRIP2, TOX4, GPR35, RP11-334E6.2, AHDC1, CELF4, GRIN2A, SRCIN1, ZNF100, CACNG2, CD47, LANCL3, PCDHB1, CNR2, TRPM4, KCNJ3, MON1B, USF1,
PCDH9, PDE11A, CCR4, ARID3A, LTB4R, U2AF1L4, DNASE1, DAW1, C10orf67, ZSWIM1, ZNF70, GPATCH2, FAM110B, CTD-2369P2.10, SENP2, CFAP157, RAD51C, VAMP2, ZDHHC15, CADM2, SLITRK4, FADS3, GPLD1, FAM184B, KLHL30,
SPATA4, MPZL3, PCNX2, MYO9A, RAB12, PPIL6, SHOX, EMX2, ADNP, TTC7B, RP11-354K4.1, RHD, CDKAL1, RSRC1, RP11-451G4.2, MS4A2, HIF3A, ZNF397, BTBD7P1, MARVELD2, KCNMB1, AL513523.1, AL513523.2, DENND4A, PRCP,
ANKRD13D, RAD54L2, KAT8, GRIN2B, NLGN3, CTSLP2, NMD3, SERAC1, MDGA2, CCNC, AMER3, RPS3AP46, CD226, PER2, SUZ12P1, TNFRSF25, STK31, ANKS1B, ERBB3, ZNF527, OR6C2, OR5H1, CT476828.20, SPATA31D5P, CAMK2B,
H2BC26, ITGAX, CADPS, KXD1, PIGX, BTBD9, SPATA17, SLC25A48, ECM1P1, ABC7-42418200C9.1, FBXO48, ACSF3, RP11-503N18.5, CACNA1E, USP49, GDPGP1, KLLN, KLF2P4, CDC27P1, CASZ1, ZNF26, DR1, NWD2, MAFF, ZNF778,
C3P1, ARHGEF26, CT476828.21, CT476828.5, USP17L7, EMP2, STARD9, THRB, PPARA, CD3G, CACNA1A, RP11-799D4.1, AC009299.4, PAX1, MIR1915HG, HNRNPA1P54, DAAM1, HAGH, ABC9-43961700F1.1, EYA1, B4GALT1, LMO3, AC083899.1, ZNF66, ZNF280B,
ZNF546, CSMD1, XKR4, NHLRC2, AC000367.1, LRRC4C, KCNJ15, LRIT1, RAD52, COA6, TTC39C, CCDC180, MTND4P31, SAMD12, METTL16, SLC26A4, NOX4, KBTBD7, TIPE1, COL19A1, IL5RA, FAM234B, PRLHR, BAP1, LIPH,
SLITRK5, FOXD4L5, HDHD3, HNRNPA1P40, SHROOM1, KCNJ1, PRRT2, ATP7A, ICA1L, CARD8, NOS1AP, STAG2, TTLL5, HOMER2, MOGAT3, RGS9, RBM22P2, OR8G2P, SLC6A5, SLC3A1, GABBR2, CDKL1, DUX4L19, GCM1, RALYL,
MRPS23, SRGAP2B, FFAR2, REXO1L3P, TRIM38, ASAP1, CICP11, DUX4L26, RBFOX1, FGF12, GJD2, ZBTB20, GPALPP1, PLD5, CACNA1S, SPINT2, RP11-321E2.2, APOA5, HLA-DQA1, KANK1, RBMXL3, AC091493.1, PIAS2, STXBP4, SLC66A2P1,
GPR6, PARD6B, SFI1, LIPF, NOG, RP4-569D19.5, DNAI2, OR4E1, OR6P1, RP11-261B23.2, RSKR, ZNF570, ATP1B2, BIRC3, CFAP47, ZNF506, OR5BR1P, LOXHD1, TRBV7-8, RP11-54P19.1, ZNF320, CRISP1, REXO1L5P, SSX6P, AC068042.1
